Organism: Drosophila melanogaster
Source: FlyBase signaling pathways

Members (1):
- CNT2 (Concentrative nucleoside transporter 2)

Pathway: Positive regulators of cgas-sting signaling pathway (CGAS-STING-P)
Identifier: FBgg0001941
Parent terms: subgroup of Cgas-sting signaling pathway (CGAS-STING)
